microRNA set: GMPR2
Species: Homo sapiens
Database: miEAA, miRTarBase mature

microRNAs (3):
- hsa-miR-193b-3p
- hsa-miR-98-5p
- hsa-miR-124-3p
